Disease: congenital disorder of glycosylation type IIv
Species: Xenopus laevis
Database: Alliance of Genome Resources disease annotations
Description: A congenital disorder of glycosylation type II that is characterized by neurodevelopmental delay and variable facial dysmorphisms and that has material basis in homozygous or compound heterozygous mutation in the EDEM3 gene on chromosome 1q25.
Identifier: DOID:0051050
Synonyms: CDG2V; congenital disorder of glycosylation, type 2V; EDEM3-RELATED DISORDER
Parent terms: is a congenital disorder of glycosylation type II; is a autosomal recessive disease
Evidence codes: IEA electronic annotation

Associated genes (2):
- edem3.L (ER degradation enhancer, mannosidase alpha-like 3 L homeolog): implicated via orthology, IEA based on EDEM3 (Hsa)
- edem3.S (ER degradation enhancer, mannosidase alpha-like 3 S homeolog): implicated via orthology, IEA based on EDEM3 (Hsa)
